Organism: Homo sapiens
Source: Harmonizome dataset COSMIC Cell Line Gene Mutation Profiles
Set type: cell line
Association: gene-cell line associations by mutation of gene in cell line
Measurement: gene mutation by data aggregation

Genes (233):
ANP32CP, ADGRV1, ALG8, ACTRT2, OS9, PICK1, EVI5, STYK1, HSF4, ARID4B, SPNS3, ANKS3, RBM34, LDLR, OCA2, MFSD1, SLC12A8, ZNF292, KCNC3, MEOX2, BMP7, DENND2B, WDR4, USP30, SERPINB3,
DLX5, UNC13C, OR6B2, GOLGA4, RP1, PLXNA1, SMC2, SLC15A5, TBK1, FCGBP, BIRC3, SLC52A3, ANTXR1, PTPRD, GFRA1, GDPD4, GREB1L, ZNF544, BOD1L1, MAP3K19, GRM6, PBRM1, KIF3A, LRP1B, NME2P1,
ITGA6, FBXO30, TRIP4, WASH4P, OXER1, FNDC1, CSMD3, MGAM, LAMC1, ZNF26, SLC1A5, SON, PGBD5, UBE3B, ITGA8, ZNF429, RGS12, PKD1L1, PRDX3, PXMP2, LMBR1L, PTPRH, B4GALNT4, TSPAN32, SRCIN1,
ADAMTSL2, KCTD11, THYN1, OR1I1, NEDD1, C3, SH2D4B, EPB41L1, SEMA3E, EPB41L4A, AHCYL1, PATE1, SNRNP25, DDX42, PCGF2, PCDHB1, PAX7, MUC12, SLC35B1, ZNF280A, NPAT, CITED2, GLDC, CRHR2, DNAH6,
ZNF90, PRG3, C1S, ASAH1, SENP8, B3GAT2, MYLIP, COL27A1, IPO8, AMPD1, CACNA1E, HOXC11, MEGF8, SEZ6L, WDR6, OBSCN, SBF1, GMPR, GRM1, APBA3, EEF1DP1, CAPN11, ABCA7, SYNE2, NEB,
EPS8L1, ITGA3, OR4K1, MINDY2, PRMT2, SLC16A7, KRT37, ARRDC2, SULF2, TNIP1, KIF22, MNX1, MCPH1, MED24, XRCC3, PADI2, TAF3, RPA1, GLRA1, CCDC191, TMTC4, TMEM25, KMT2D, SLC22A25, DMBT1,
RP1L1, UPK3B, MYLK4, CNNM1, MUC4, PDE4DIP, TPST2, DZANK1, LPCAT4, DACT3, DLAT, C1QTNF8, FN3K, ZNF197, SLC35E4, OR8H3, BNIPL, CCDC146, FLG, PLCE1, ABHD12, APC, UTP3, VTN, MYH6,
H1-5, CCDC9, AP5Z1, KDELR3, HIGD2A, NBR1, ARHGDIG, POU5F1, EEF1A1, SLC5A9, ALG12, MAGOHB, ZNF615, MAPK8IP3, TMEM131L, CD82, UBR4, ZNF432, GOLGA6L10, ARHGAP25, SMOC1, CHST15, TRIM16, FLNB, HCN1,
NOTCH1, ABCA13, KBTBD2, UQCC1, MKI67, YJU2, OSBPL5, SLC2A8, PNRC1, ZNF93, SEC14L1, PWWP2B, ZNF764, TTN, LRRN3, AMBRA1, CTNNA2, PLEKHD1, RIF1, FEM1A, SLC6A2, IL1RN, LRPAP1, FGD1, CDK10,
CFAP46, INSRR, MAP7, MORN1, USP35, CFH, TNRC18, CAT

Gene list: BONNA-12
disease: leukemia, hairy cell (Cell Line Ontology, CLO_0002014)
